Organism: Homo sapiens
Source: Harmonizome
Sets of proteins targeted by drugs by manual literature curation

Thionicotinamide-Adenine-Dinucleotide: GAPDH
Indecainide: SCN5A
3-FLUORO-N-[1-(4-FLUOROPHENYL)-3-(2-THIENYL)-1H-PYRAZOL-5-YL]BENZENESULFONAMIDE: PPARG
Lumiracoxib: PTGS1, PTGS2, UGT1A9
  An amino acid that is phenylacetic acid which is substituted at position 2 by the nitrogen of 2-chloro-6-fluoroaniline and at position 5 by a methyl group. A highly selective cyclooxygenase 2 inhibitor, it was briefly used for the treatment of osteoarthritis, but was withdrawn due to concersns of hepatotoxicity. (Chemical Entities of Biological Interest Ontology, CHEBI_73044)
2-(1,3-benzodioxol-5-yl)-5-[(3-fluoro-4-methoxybenzyl)sulfanyl]-1,3,4-oxadiazole: GSK3B
SB939: HDAC1, HDAC2, HDAC3, HDAC6
2,5-O,O-BIS-{4',4''-AMIDINOPHENYL}-1,4:3,6-DIANHYDRO-D-SORBITOL: PRSS1
Cabazitaxel: ABCG2, SLCO1B1, SLCO1B3, TUBA4A, TUBB1
Mdl 101,146: CELA1, ELANE
Brasofensine: DRD2
L-Thiocitrulline: NOS2
2-O-(3'-AMIDINOPHENYL)-5-O-(4''-AMIDINOPHENYL}-1,4:3,6-DIANHYDRO-D-SORBITOL: PRSS1
Ecabet: NOXO1
Laevulinic Acid: ALAD
Irbesartan: AGTR1, JUN, PTGS1, UGT1A3
AL5424: CA2
N-(3,5-dimethoxyphenyl)imidodicarbonimidic diamide: TYMS
Methylphenidate: CYP2D6, SLC6A2, SLC6A3, SLC6A4
  A racemate comprising equimolar amounts of the two threo isomers of methyl phenyl(piperidin-2-yl)acetate. A central stimulant and indirect-acting sympathomimetic, is used (generally as the hydrochloride salt) in the treatment of hyperactivity disorders in children and for the treatment of narcolepsy. (Chemical Entities of Biological Interest Ontology, CHEBI_6887)
3-CHLORO-2-(4-HYDROXYPHENYL)-2H-INDAZOL-5-OL: ESR1, NCOA2
Genz-112638: UGCG
4-Carboxycinnamic Acid: HBA1, HBB
Olsalazine: IFNG, TPMT
Amoxicillin: SLC15A1, SLC15A2, SLC22A6
  A penicillin in which the substituent at position 6 of the penam ring is a 2-amino-2-(4-hydroxyphenyl)acetamido group. (Chemical Entities of Biological Interest Ontology, CHEBI_2676)
Arformoterol: ADRB2, CYP2A6
Aspartame: SLC22A11, SLC22A6, SLC22A8, TAS1R2, TRPV1
N-[(1-CHLORO-4-HYDROXYISOQUINOLIN-3-YL)CARBONYL]GLYCINE: EGLN1, HIF1A
D-phenylalanyl-N-(3-chlorobenzyl)-L-prolinamide: F2
Mazindol: SLC6A2, SLC6A3, SLC6A4
[(3R)-7-NITRO-1,2,3,4-TETRAHYDROISOQUINOLIN-3-YL]METHANOL: PNMT
3'-Azido-3'-Deoxythymidine-5'-Monophosphate: DTYMK

Collection: DrugBank Drug Targets
